Organism: Arabidopsis thaliana
Source: Gene Ontology annotations
Aspect: biological process
Evidence codes: IBA biological aspect of ancestor; IEA electronic annotation; IGI genetic interaction; IMP mutant phenotype

Genes annotated directly (27):
- RFC3: acts upstream of or within, IMP PMID:19482917
- JAR1 (Auxin-responsive GH3 family protein): acts upstream of or within, IMP PMID:16732289
- EDS5 (MATE efflux family protein): acts upstream of or within, IMP PMID:16732289
- BAP1 (BON association protein 1): acts upstream of or within, IMP PMID:17018034
- SRT2 (sirtuin 2): acts upstream of or within, IMP PMID:20573705
- AT5G61880 (Protein Transporter, Pam16): acts upstream of or within, IMP PMID:24153405 | involved in, IEA
- SYP121 (syntaxin of plants 121): acts upstream of or within, IMP PMID:16732289
- PYK10 (Glycosyl hydrolase superfamily protein): involved in, IMP PMID:18248598
- MLO2 (Seven transmembrane MLO family protein): acts upstream of or within, IMP PMID:16732289
- PTP1 (protein tyrosine phosphatase 1): involved in, IGI PMID:19789277
- AT3G62380 (F-box/associated interaction domain protein): involved in, IBA
- SRFR1 (Tetratricopeptide repeat (TPR)-like superfamily protein): acts upstream of or within, IMP PMID:19525323 | involved in, IBA
- BIR1 (BAK1-interacting receptor-like kinase 1): acts upstream of or within, IMP PMID:19616764
- TXR1 (Protein Transporter, Pam16): acts upstream of or within, IMP PMID:24153405 | involved in, IEA
- LYK3 (protein kinase family protein / peptidoglycan-binding LysM domain-containing protein): acts upstream of or within, IMP PMID:24639336
- PAD4 (alpha/beta-Hydrolases superfamily protein): acts upstream of or within, IMP PMID:16732289
- PEN3: acts upstream of or within, IMP PMID:16732289
- COI1 (RNI-like superfamily protein): acts upstream of or within, IMP PMID:16732289
- EIN2 (NRAMP metal ion transporter family protein): acts upstream of or within, IMP PMID:16732289
- ATB' GAMMA (Protein phosphatase 2A regulatory B subunit family protein): acts upstream of or within, IMP PMID:21571669
- AT1G33530 (F-box family protein): involved in, IBA
- NPR1 (regulatory protein (NPR1)): acts upstream of or within, IMP PMID:16732289
- SNI1 (negative regulator of systemic acquired resistance (SNI1)): involved in, IMP PMID:16766691; IMP PMID:17369431; IMP PMID:18321188; IMP PMID:22826500; 1 more
- CPR1 (F-box and associated interaction domains-containing protein): acts upstream of or within, IMP PMID:19682297 | involved in, IBA
- ADS1: acts upstream of or within, IMP PMID:21762165
- EDS16 (ADC synthase superfamily protein): acts upstream of or within, IMP PMID:16732289
- CDC48 (cell division cycle 48): acts upstream of or within, IMP PMID:27340941

Further genes annotated to more specific terms (52):
AGF2, AHL19, AHL20, AT1G26190, AT1G28280, AT1G33970, AT1G51090, AT1G64460, AT1G67950, AT2G38240, AT3G11180, AT3G12620, AT3G21650, AT3G28450, AT3G61560, AT4G17720, AT5G05600, AT5G18650, AT5G21100, AT5G21105, AT5G39670, AT5G48650, AT5G62570, ATSBT5.2, BEE2,
BPA1, CIB1, CLC-D, CPK28, ESC, FZL, GILP, GRL, HBI1, HLECRK, IOS1, JRG21, LIF2, LOX5, LSP1, MKP2, PAPS1, RAP2.7, RIN13, RIN4, SCD1, SIZ1, TOE2, TOR, UGT71C3,
UMAMIT36, WRKY4

GO term: negative regulation of defense response
Any process that stops, prevents, or reduces the frequency, rate or extent of a defense response.
Identifier: GO:0031348
Synonyms: down regulation of defense response; down-regulation of defense response; downregulation of defense response
Parent terms: is a regulation of defense response; is a negative regulation of response to stimulus
Regulates: negatively regulates defense response
Child terms with annotated genes: negative regulation of systemic acquired resistance (4); negative regulation of innate immune response (24); negative regulation of defense response to virus (5); negative regulation of cellular defense response (1); negative regulation of defense response to insect (5); negative regulation of defense response to bacterium (17); negative regulation of defense response to oomycetes (4)
